# NRP1 triggered signaling in pancreatic cancer

Organism: Homo sapiens
Source: Harmonizome dataset WikiPathways Pathways 2024
Set type: pathway
Association: protein-pathway associations from curated pathways
Measurement: association by literature curation

Genes (53):
- AKT1 (AKT serine/threonine kinase 1)
- AKT2 (AKT serine/threonine kinase 2)
- AKT3 (AKT serine/threonine kinase 3)
- BCAR1 (BCAR1 scaffold protein, Cas family member)
- CCN2 (cellular communication network factor 2)
- CCNE1 (cyclin E1)
- CCNE2 (cyclin E2)
- CDH5 (cadherin 5)
- CDK2 (cyclin dependent kinase 2)
- CDKN1B (cyclin dependent kinase inhibitor 1B)
- CHD1 (chromodomain helicase DNA binding protein 1)
- CHD2 (chromodomain helicase DNA binding protein 2)
- COL1A1 (collagen type I alpha 1 chain)
- COL1A2 (collagen type I alpha 2 chain)
- EGF (epidermal growth factor)
- EGFR (epidermal growth factor receptor)
- FLT1 (fms related receptor tyrosine kinase 1)
- GSK3A (glycogen synthase kinase 3 alpha)
- HGF (hepatocyte growth factor)
- KDR (kinase insert domain receptor)
- MAP2K1 (mitogen-activated protein kinase kinase 1)
- MAP2K2 (mitogen-activated protein kinase kinase 2)
- MAPK1 (mitogen-activated protein kinase 1)
- MAPK3 (mitogen-activated protein kinase 3)
- MET (MET proto-oncogene, receptor tyrosine kinase)
- MMP2 (matrix metallopeptidase 2)
- MMP9 (matrix metallopeptidase 9)
- NFKB1 (nuclear factor kappa B subunit 1)
- NFKB2 (nuclear factor kappa B subunit 2)
- NRP1 (neuropilin 1)
- PECAM1 (platelet and endothelial cell adhesion molecule 1)
- PLXNA1 (plexin A1)
- PLXNA2 (plexin A2)
- PLXNA4 (plexin A4)
- PTK2 (protein tyrosine kinase 2)
- RAC1 (Rac family small GTPase 1)
- REL (REL proto-oncogene, NF-kB subunit)
- RELA (RELA proto-oncogene, NF-kB subunit)
- RELB (RELB proto-oncogene, NF-kB subunit)
- SEMA3A (semaphorin 3A)
- SLC39A4 (solute carrier family 39 member 4)
- SMAD2 (SMAD family member 2)
- SMAD3 (SMAD family member 3)
- SMAD4 (SMAD family member 4)
- SNAI1 (snail family transcriptional repressor 1)
- SNAI2 (snail family transcriptional repressor 2)
- SRC (SRC proto-oncogene, non-receptor tyrosine kinase)
- TGFB2 (transforming growth factor beta 2)
- TGFB3 (transforming growth factor beta 3)
- TGFBR1 (transforming growth factor beta receptor 1)
- TGFBR2 (transforming growth factor beta receptor 2)
- TGFBR3 (transforming growth factor beta receptor 3)
- VEGFA (vascular endothelial growth factor A)

Link: https://www.wikipathways.org/pathways/WP5144.html
